formation of cytoplasmic translation initiation complex
Mus musculus, Gene Ontology annotations

Joining of the large ribosomal subunit with the translation preinitiation complex, with release of IF2/eIF2 and IF3/eIF3 or IF5B/eIF5B. This leaves the functional ribosome at the AUG, with the methionyl/formyl-methionyl-tRNA positioned at the P site.

Identifier: GO:0001732
Synonyms: cytoplasmic translation initiation complex assembly
Parent terms: is a protein-RNA complex assembly; part of cytoplasmic translational initiation
Aspect: biological process
Evidence codes: IBA biological aspect of ancestor; IDA direct assay; IEA electronic annotation; ISO sequence orthology

Genes annotated directly (3):
- Eif5 (eukaryotic translation initiation factor 5): involved in, IBA
- Eif3a (eukaryotic translation initiation factor 3, subunit A): involved in, IDA PMID:17581632; IBA; IEA; ISO
- Eif3d (eukaryotic translation initiation factor 3, subunit D): involved in, IDA PMID:17581632; IEA; ISO

Genes annotated directly: involved in, IEA (12):
- Eif3b (eukaryotic translation initiation factor 3, subunit B)
- Eif3c (eukaryotic translation initiation factor 3, subunit C)
- Eif3e (eukaryotic translation initiation factor 3, subunit E)
- Eif3f (eukaryotic translation initiation factor 3, subunit F)
- Eif3g (eukaryotic translation initiation factor 3, subunit G)
- Eif3h (eukaryotic translation initiation factor 3, subunit H)
- Eif3i (eukaryotic translation initiation factor 3, subunit I)
- Eif3j1 (eukaryotic translation initiation factor 3, subunit J1)
- Eif3j2 (eukaryotic translation initiation factor 3, subunit J2)
- Eif3k (eukaryotic translation initiation factor 3, subunit K)
- Eif3l (eukaryotic translation initiation factor 3, subunit L)
- Eif3m (eukaryotic translation initiation factor 3, subunit M)
